Organism: Homo sapiens
Source: miEAA, NPInter mature

microRNAs (3):
hsa-miR-424-5p, hsa-miR-376b-3p, hsa-miR-376a-3p

microRNA set: RP11-572H4.1
